combined oxidative phosphorylation deficiency 6
Xenopus laevis, Alliance of Genome Resources disease annotations

A combined oxidative phosphorylation deficiency that has material basis in hemizygous mutation in the AIFM1 gene on chromosome Xq26.1.

Identifier: DOID:0111502
Synonyms: COXPD6; mitochondrial encephalomyopathy due to combined oxidative phosphorylation defect 6; mitochondrial encephalomyopathy due to COXPD6; severe X-linked mitochondrial encephalomyopathy; X-linked mitochondrial encephalomyopathy
Parent terms: is a combined oxidative phosphorylation deficiency; is a X-linked recessive disease; is a mitochondrial encephalomyopathy
Evidence codes: IEA electronic annotation

Associated genes (1):
- aifm1.L (apoptosis inducing factor, mitochondria associated 1 L homeolog): implicated via orthology, IEA based on AIFM1 (Hsa)
